Organism: Mus musculus
Source: miEAA, miRTarBase mature

microRNAs (2):
- mmu-miR-34b-5p
- mmu-miR-425-5p

microRNA set: Exoc5
